Organism: Xenopus laevis
Source: Gene Ontology annotations
Aspect: molecular function
Evidence codes: IEA electronic annotation

Genes annotated directly (2):
- abat.S (4-aminobutyrate aminotransferase S homeolog): enables, IEA
- abat.L (4-aminobutyrate aminotransferase L homeolog): enables, IEA

GO term: 4-aminobutyrate:2-oxoglutarate transaminase activity
Catalysis of the reaction: 2-oxoglutarate + 4-aminobutanoate = L-glutamate + succinate semialdehyde.
Identifier: GO:0034386
Parent terms: is a transaminase activity
